# AC115727.1

Organism: Mus musculus
Source: miEAA, NPInter mature

microRNAs (9):
mmu-miR-302c-3p, mmu-miR-882, mmu-miR-1197-3p, mmu-miR-295-3p, mmu-miR-185-5p, mmu-miR-6339, mmu-miR-532-5p, mmu-miR-18a-5p, mmu-miR-6386
